Transcription factor: BCL6 (BCL6 transcription repressor) (part 2 of 3)
Species: Homo sapiens
Database: UniBind robust binding sites
Method: ChIP-seq peaks with a well-placed motif match, within 1000 bases of a transcription start site; from most of the collection's experiments

Genes with a site, most supported first, continued:
OSCP1, MANEAL, INPP5B, ENSG00000217897, ZFP69B, ZFP69B-DT, ZFP69, ENSG00000272145, CITED4, CTPS1, SLFNL1, AC093151.8, PPIH, ATP6V0CP4, SLC2A1, SLC2A1-DT, TMEM125, TIE1, CDC20, CDC20-DT, DPH2, SLC6A9, LOC107984948, RNU5F-1, PLK3,
TOE1, MUTYH, TESK2, MMACHC, CCDC163, NASP, TMEM69, KLHL27, LRRC41, UQCRH, NSUN4, BEND5, CDKN2C, FAF1, AL050343.2, NRDC, GPX7, ZYG11A, CZIB, CZIB-DT, ENSG00000230138, YIPF1, MRPL37, CYB5R5, ENSG00000237352,
FGGY, HSD52, AC099791.3, KANK4, ATG4C, ALG6, ITGB3BP, EFCAB7, PGM1, IL12RB2, ZRANB2, ZRANB2-DT, TNNI3K, CRYZ, TYW3, ENSG00000233099, RNU7-8P, MIGA1, RNA5SP21, DNAJB4, AC103591.3, PRKACB, SAMD13, SSX2IP, DNAI3,
MCOLN3, SH3GLB1, RPL17P5, LOC105378831, GTF2B, KYAT3, RBMXL1, AC093423.2, LRRC8D, ENSG00000272931, RPAP2, GLMN, RNU4-59P, EVI5, DIPK1A, RN7SL692P, MTF2, DR1, ENSG00000223745, ENSG00000224093, MIR760, AL049796.1, CNN3, ALG14, DPYD,
AGL, SLC71A1, ENSG00000288826, TRMT13, SASS6, DBT, ENSG00000230287, RTCA, ENSG00000224616, EXTL2, AC104506.1, AC093157.2, ENSG00000225938, RNPC3, RNPC3-DT, VAV3, VAV3-AS1, ENSG00000226822, EEIG2, GPSM2, TAF13, TMEM167B, TMEM167B-DT, AL356488.2, SCARNA2,
CFAP276, SARS1, PSRC1, GNAI3, ENSG00000290117, AMPD2, GSTM4, AL450468.1, AHCYL1, STRIP1, LOC105378895, RBM15, RBM15-AS1, SLC16A4, KCNA2, INKA2, INKA2-AS1, MIR4256, ST7L, CAPZA1, MOV10, PPM1J, ENSG00000261595, SLC16A1, ENSG00000226419,
PHTF1, LOC112268234, TTF2, ENSG00000224238, SEC22B, EMBP1, AL592494.2, ENSG00000226028, RNVU1-15, POLR3C, RNF115, PIAS3, LIX1L, AC243547.2, TXNIP, ENSG00000287978, RNVU1-8, FMO5, BCL9, RNVU1-21, MIR5087, RNVU1-2, MIR6077, RNVU1-3, ENSG00000274020,
ENSG00000280649, ENSG00000285062, H2BC19P, BOLA1, PLEKHO1, RPRD2, TARS2, FALEC, ADAMTSL4, MCL1, LOC107985203, ARNT, AL391069.3, TDRKH, TDRKH-AS1, S100A10, AL450992.1, S100A5, DENND4B, ENSG00000289935, AL358472.4, CREB3L4, AL358472.3, RPS27, TPM3,
UBE2Q1, KCNN3, PMVK, AL451085.1, FLAD1, ENSG00000273088, GBA1, SCAMP3, FDPS, MSTO1, AL353807.2, ARHGEF2, ARHGEF2-AS2, LAMTOR2, UBQLN4, LMNA, SEMA4A, SMG5, MIR9-1HG, GPATCH4, AL365181.3, BCAN-AS2, NES, CRABP2, PRCC,
SH2D2A, ETV3, ENSG00000286073, ENSG00000286151, VDAC1P9, FCRL1, IFI16, TAGLN2, PIGM, IGSF8, COPA, NCSTN, SLAMF6, SLAMF1, ENSG00000275801, USF1, ENSG00000289121, ARHGAP30, B4GALT3, TOMM40L, ENSG00000289141, AL592295.4, AL592295.5, FCRLB, DUSP12,
RGS4, MGST3, FMO7P, SELL, FIRRM, METTL18, SCYL3, GORAB, GORAB-AS1, VAMP4, DNM3-IT1, PIGC, SUCO, Z97198.1, TNFSF4, ZBTB37, GAS5, C1orf220, ENSG00000273062, ENSG00000232750, TOR3A, ABL2, AXDND1, ENSG00000230124, GLUL,
LINC00272, RGS16, LAMC1, ARPC5, ENSG00000289581, TSEN15, C1orf21, C1orf21-DT, ODR4, ENSG00000223847, BRINP3, BRINP3-DT, RGS18, AL136987.1, ASPM, PTPRC, ENSG00000236278, ENSG00000233410, CSRP1, CSRP1-AS1, TIMM17A, UBE2T, ACTG1P25, CYB5R1, ENSG00000231547,
PPFIA4, BTG2, BTG2-DT, ATP2B4, ZC3H11A, ZBED6, AL592146.2, PPP1R15B, ENSG00000288934, MDM4, RBBP5, DSTYK, ENSG00000225063, TMCC2, NUAK2, ENSG00000235363, RNU6-418P, NUCKS1, PM20D1, SLC26A9, RHEX, AC244034.2, IL19, ENSG00000271680, CD46,
CD34, HSD11B1, TRAF3IP3, LINC00467, ENSG00000287033, PPP2R5A, ATF3, VASH2, ANGEL2, CENPF, LYPLAL1, HLX, ENSG00000289142, LINC02817, RNU6-403P, ENSG00000227925, LOC105372984, DISP1, SUSD4, NVL, ENSG00000289962, SRP9, TMEM63A, PYCR2, ENSG00000255835,
SDE2, ENSG00000289341, ENSG00000270598, PARP1, ITPKB-IT1, LOC124904530, COQ8A, JMJD4, SNAP47, MRPL55, NUP133, ENSG00000223635, SPRTN, EXOC8, EGLN1, DISC1, SIPA1L2, ENSG00000289057, ENSG00000258082, RBM34, ENSG00000289114, ARID4B, GGPS1, TBCE, ERO1B,
RN7SKP195, ENSG00000243781, OPN3, AL133390.1, SDCCAG8, CEP170, BX323046.2, KIF26B, AHCTF1, NLRP3, GCSAML, GTPBP4, AL359878.1, ADARB2, PFKP, PITRM1, LOC107984195, LINC00705, MANCR, IL2RA, LINC02649, SFMBT2, UPF2, CDC123, NUDT5,
MIR548Q, PHYH, RPSAP7, DCLRE1C, MINDY3, STAM, STAM-DT, PLXDC2, LOC124902388, MIR1915, COMMD3, COMMD3-BMI1, BMI1, AL158211.2, AL158211.3, RNA5SP304, OTUD1, AL512603.2, KIAA1217, ENKUR, THNSL1, GAD2, APBB1IP, MASTL, YME1L1,
RNU6-908P, AL353796.2, ZNF438, ZEB1, KIF5B, CUL2, ZNF37A, ENSG00000283930, CSGALNACT2, CSGALNACT2-DT, ZNF32, ZNF22-AS1, ZNF22, ALOX5, NCOA4, ENSG00000231906, ARHGAP22, TMEM273, ENSG00000226200, CSTF2T, LOC105378305, IPMK, AC026391.1, ANK3, CDK1,
NRBF2, LOC105378333, CTNNA3, AL133551.1, HERC4, ENSG00000213025, DDX21, SRGN, VPS26A, SUPV3L1, NEUROG3, LOC101929021, SAR1A, PALD1, ADAMTS14, ENSG00000230526, DDIT4, DDIT4-AS1, DNAJC9, DNAJC9-AS1, ENSG00000288559, ANXA7, PPP3CB, PPP3CB-AS1, SEC24C,
LOC124902453, CAMK2G, SAMD8, COX6CP15, POLR3A, TMEM254, ENSG00000230091, ANXA11, SH2D4B, WAPL, WAPL-DT, SHLD2, PTEN, PANK1, PANK1-AS1, ENSG00000280560, HECTD2, FGFBP3, FGFBP3-AS1, ENSG00000237885, PDLIM1, TCTN3, ENTPD1, ZNF518A, AC021037.1,
BLNK, DNTT, AL136181.1, TLL2, PIK3AP1, MARVELD1, MIR1287, SLC25A28, ERLIN1, SEC31B, KAZALD1, PPRC1, SUFU, TRIM8, NT5C2, SH3PXD2A, SMC3, ENSG00000203497, ACSL5, PPIAP39, CCDC186, MIR2110, TDRD1, ABLIM1, EIF3A,
ENSG00000289126, ENSG00000228485, ENSG00000232823, EEF1AKMT2, ENSG00000258539, AL731577.2, ENSG00000289280, CTBP2, PTPRE, LINC01163, GLRX3, BET1L, RIC8A, ENSG00000255533, IFITM3, AC136475.5, LOC124906938, IRF7, GATD1, GATD1-DT, SLC25A22, RPLP2, SNORA52, ART1, NUP98,
PGAP2, RHOG, ENSG00000230593, OR51G1, TRIM22, TRIM66, RPL27A, DENND5A, TMEM41B, ZNF143, ZNF143-AS1, RN7SKP50, LINC02709, ADM, ZBED5, ZBED5-AS1, KC877392.1, AC013762.1, RNA5SP331, LINC02683, RRAS2, CALCP, AC103794.1, LDHA, TSG101,
ENSG00000289499, MRGPRX2, E2F8, PRMT3, SVIP, AC006299.1, KIF18A, METTL15, DNAJC24, DCDC1, CSTF3, CSTF3-DT, CD59, LMO2, CAPRIN1, MIR3973, RAG1, LINC01499, AC044839.3, PHF21A, ENSG00000289990, ATG13, HARBI1, NR1H3, PSMC3,
CELF1, OR4C12, ENSG00000287538, SLC43A3, RN7SL605P, CLP1, MED19, TMX2, TMX2-CTNND1, FAM111B, ENSG00000289635, FAM111A-DT, LOC100422399, MPEG1, OR4D9, MS4A14, SLC15A3, CD6, VWCE, TKFC, DDB1, TMEM216, CPSF7, SDHAF2, ENSG00000256591,
TMEM258, FEN1, MIR611, MTA2, GNG3, POLR2G, TMEM179B, AP001160.3, SNORD28, SNORD30, LOC124900306, SLC3A2, SNHG1, SNORD25, SNORD26, AP000721.2, TRPT1, NUDT22, PPP1R14B, PPP1R14B-AS1, LINC02724, AP005273.2, AP005273.1, SF1, ENSG00000269038,
MEN1, MIR194-2HG, SNX15, ENSG00000270775, SAC3D1, CAPN1, CAPN1-AS1, AP000944.1, SLC25A45, ENSG00000278050, ENSG00000278144, ENSG00000289259, ENSG00000279243, MALAT1, AP000769.2, ENSG00000290026, RNASEH2C, MUS81, CFL1, EFEMP2, FIBP, FOSL1, RAB1B, ENSG00000254762, YIF1A,
MRPL11, PELI3, BBS1, RBM14, RBM14-RBM4, KDM2A, ANKRD13D, AP001885.2, POLD4, TMEM134, ALDH3B1, TCIRG1, ENSG00000289908, LTO1, ANO1, AP003555.2, ENSG00000255539, CTTN, ENSG00000246889, SHANK2, RNF121, XNDC1N, XNDC1N-ZNF705EP-ALG1L9P, MIR139, ATG16L2,
ENSG00000285693, FCHSD2, RELT, FAM168A, ENSG00000256189, RNF169, NEU3, AP002815.1, UVRAG, AP003168.2, THAP12, GVQW3, AP001189.4, AP003119.1, INTS4, USP35, KCTD21, LINC02728, RAB30, RAB30-DT, DLG2, ENSG00000254897, PICALM, EED, ENSG00000288809,
TMEM135, AP005436.3, RAB38, CTSC, LOC101929174, TAF1D, BKGD, ENSG00000284057, ENSG00000250519, SESN3, FAM76B, MAML2, CEP126, RPS6P17, TMEM123, TMEM123-DT, LOC100421658, AP002961.1, CWF19L2, CUL5, AP003307.1, ENSG00000290078, FDX1, POU2AF1, LOC100132078,
BTG4, MIR34C, MIR34B, PIH1D2, NKAPD1, ENSG00000214264, PTS, ENSG00000213234, ZW10, BUD13, BUD13-DT, ZPR1, ENSG00000235910, SIDT2, FXYD2, JAML, ATP5MG, ENSG00000285827, TMEM25, DDX6, AP004609.3, SLC37A4, H2AX, DPAGT1, ENSG00000289124,
NECTIN1, OAF, BLID, HSPA8, GRAMD1B, ENSG00000229386, ENSG00000290695, RNA5SP352, MSANTD2, MSANTD2-AS1, AP003501.1, CDON, TIRAP, RN7SKP279, ENSG00000289398, ETS1, MIR6090, KCNJ1, PRDM10, PRDM10-DT, ST14, ZBTB44-DT, ZBTB44, ENSG00000279711, JAM3,
AC006205.1, NINJ2-AS1, WNK1, RAD52, ERC1, AC004803.1, ENSG00000275811, ENSG00000289832, ENSG00000287698, CACNA2D4, AC005342.2, FOXM1, RHNO1, KCNA5, CD9, CD27, TAPBPL, CD27-AS1, GAPDH, ENSG00000255966, CHD4, ENSG00000289303, COPS7A, AC125494.3, ENSG00000288814,
MLF2, USP5, TPI1, LRRC23, PTPN6, LPCAT3, FOXJ2, C3AR1, NECAP1, ENSG00000279865, ENSG00000256661, LOC374443, CLECL1P, AC091814.1, CLEC7A, KLRC3, KLRC2, ENSG00000255641, STYK1, ENSG00000212127, LRP6, GPR19, CDKN1B, APOLD1, GPRC5A,
MIR614, ARHGDIB, SUPT16HP1, ETNK1, ETNK1-DT, SOX5, BCAT1, ENSG00000255921, LINC02909, IRAG2, KRAS, BMAL2-AS1, ENSG00000290042, CCDC91, AC022364.1, FAR2, CAPRIN2, LINC00941, AC010198.1, ENSG00000276058, FGD4, ALG10, ABCD2, ENSG00000289310, RNU6-713P,
ARID2, SCAF11, ENSG00000289046, AC025031.4, AC121338.1, ENSG00000257985, AC004801.5, CCDC184, ENSG00000269514, CCNT1, AC011603.3, KMT2D, TUBA1B, ENSG00000258017, TUBA1A, MCRS1, PRPF40B, COX14, AC074032.1, LETMD1, CSRNP2, SMAGP, BIN2, NR4A1, AC025259.1,
ENSG00000258120, SOAT2, CSAD, ZNF740, ITGB7, MYG1, MYG1-AS1, PRR13, ENSG00000257379, PCBP2, AC076968.1, CBX5, HNRNPA1, ENSG00000289154, ZNF385A, GTSF1, CD63, CD63-AS1, GDF11, ENSG00000257966, AC025162.2, IKZF4, PA2G4, RPL41, AC034102.6,
SLC39A5, COQ10A, ENSG00000144785, CNPY2, TIMELESS, NACA, SHMT2, AC137834.2, LOC124902947, ARHGAP9, MARS1, MBD6, DDIT3, ENSG00000287908, OS9, TSFM, ENSG00000257953, CTDSP2, GIHCG, MIRLET7IHG, XPOT, MIR548C, MIR548Z, LOC105369187, CAND1,
LINC02420, MDM2, CPM, FRS2, CNOT2, PRANCR, TSPAN8, TBC1D15, TPH2, ATXN7L3B, GLIPR1L1, AC121761.2, GLIPR1, LOC124900321, RPL10P13, NAP1L1, OSBPL8, ENSG00000257526, ZDHHC17, E2F7, TMTC2, TMTC3, CEP290, AC024909.1, ENSG00000139323,
POC1B-GALNT4, LINC02391, ENSG00000205056, NUDT4, ENSG00000257252, PLXNC1, CEP83, CEP83-DT, NDUFA12, ENSG00000287454, AC007656.2, ENSG00000257157, LINC02453, APAF1, IKBIP, CHPT1, IGF1, CHST11, ALDH1L2, WASHC4, ENSG00000277715, PWP1, USP30, AC007637.1, C12orf76,
PPP1CC, ATXN2, ATXN2-AS, ERP29, TMEM116, RPL7AP60, CFAP73, SPRING1, RNFT2, AC083806.3, NOS1, AC084291.1, VSIG10, TAOK3, MIR1178, GCN1, PXN, COQ5, MLEC, AC069234.4, P2RX7, KDM2B, AC084018.2, SETD1B, LINC01089,
LINC02985, DIABLO, ZCCHC8, AC127002.2, VPS37B, OGFOD2, KMT5A, RILPL2, SNRNP35, DDX55, DNAH10, ENSG00000178882, NCOR2, AC073912.2, ENSG00000279581, ENSG00000279128, AC079031.2, ANKLE2, RPSAP54, MIPEPP3, LOC101928764, MICU2, LINC00424, MIPEP, PCOTH,
SPATA13-AS1, ENSG00000253771, ENSG00000291041, SHISA2, LINC00415, AL138966.2, FLT3, ENSG00000261485, FLT1, ENSG00000279393, LINC00426, ENSG00000225039, UBE2L5, ALOX5AP, ENSG00000286286, B3GLCT, ENSG00000290234, NBEA, MAB21L1, NDE1P2, DGKH, KCTD4, SLC25A30, RUBCNL, SUCLA2,
NUDT15, Metazoa_SRP, RCBTB2, AL157813.1, ENSG00000287599, ENSG00000289900, EBPL, MIR3613, ENSG00000176124, CTAGE3P, ENSG00000290490, VPS36, TDRD3, BORA, MZT1, KLF12, AL353660.1, KCTD12, CLN5, ENSG00000283208, MYCBP2, LOC127898562, SLAIN1, MIR3665, ENSG00000225579,
ENSG00000229249, LINC01069, NDFIP2, NDFIP2-AS1, SPRY2, TGDS, RAP2A, AL442067.3, AL442067.1, MIR3170, FARP1-AS1, STK24, ENSG00000224418, UBAC2, UBAC2-AS1, RN7SKP9, GPR183, MIR623, ENSG00000285448, ENSG00000203441, CLYBL, TMTC4, ENSG00000289594, NALCN-AS1, TEX30,
ERCC5, AL137246.2, LINC03082, ENSG00000289010, CARS2, ING1, ANKRD10, ENSG00000235280, ENSG00000289354, AL442125.1, MIR548AR, CCNB1IP1, ENSG00000259162, ENSG00000291038, AL355075.3, ENSG00000258863, RNASE6, SUPT16H, LOC107984643, TOX4, RAB2B, TRAV14DV4, TRAV20, TRAV22, TRAV39,
TRDD3, TRAJ58, TRAJ57, TRAJ22, ENSG00000259003, ENSG00000259054, MRPL52, LRP10, PRMT5, PRMT5-DT, PSMB5, CEBPE, THTPA, PCK2, DCAF11, RNF31, PSME2, ENSG00000259529, IPO4, AL136295.17, TINF2, ENSG00000289979, CIDEB, LTB4R, RIPK3,
KHNYN, CBLN3, CMA1, AP4S1, STRN3, HEATR5A, HEATR5A-DT, RNU6-8, BAZ1A, SRP54, ENSG00000258704, ENSG00000151327, PPP2R3C, PRORP, ENSG00000258790, AL133304.2, CLEC14A, LOC112268136, SEC23A, SEC23A-AS1, ENSG00000258591, TRAPPC6B, MIS18BP1, LRR1, RPL36AL,
MGAT2, AL139099.1, NEMF, RN7SL3, ARF6, ENSG00000289531, SOS2, MAP4K5, ATL1, TRIM9, GNG2, ERO1A, PSMC6, CNIH1, SOCS4, WDHD1, KTN1, KTN1-AS1, TMEM260, RNU6-1204P, RN7SL461P, TIMM9, KIAA0586, DAAM1, JKAMP,
L3HYPDH, PCNX4, PCNX4-DT, DHRS7, MNAT1, PRKCH, PRKCH-AS1, ENSG00000288928, HIF1A-AS3, ESR2, AL161756.1, ZBTB25, ZBTB1, RPL21P8, GARIN2, ZFYVE26, ENSG00000258623, ZFP36L1, ENSG00000289626, EXD2, SRSF5, RPL7AP6, MAP3K9, AC004817.3, ZFYVE1,
RBM25, ENSG00000133961, FCF1, AREL1, ENSG00000222604, NEK9, AL049780.2, ENSG00000258740, FOS, JDP2, ENSG00000259319, ENSG00000289918, IFT43, ESRRB, ENSG00000258402, ANGEL1, AC007375.3, MIR1260A, AHSA1, VIPAS39, CEP128, ENSG00000284959, AL136040.2, GTF2A1, GTF2A1-AS1,
GPR65, EML5, FOXN3, FOXN3-AS1, TTC7B-AS2, DGLUCY, GPR68, AL135818.3, ENSG00000258446, CCDC88C-DT, PPP4R3A, BTBD7, UNC79, DICER1, DICER1-AS1, SYNE3-AS1, SNHG10, SCARNA13, ATG2B, GSKIP, EVL, ENSG00000258982, LINC00523, ENSG00000223403, ENSG00000258404,
ENSG00000259161, TNFAIP2, ENSG00000259717, ENSG00000289917, ENSG00000259374, BAG5, COA8, ENSG00000256500, KLC1, PLD4, CLBA1, CDCA4, GPR132, IGHV4-34, IGHV1-45, IGHV3-73, IGHVIII-76-1, ENSG00000277435, MKRN3, ENSG00000259905, MIR4715, LINC02346, ENSG00000260844, LINC02352, KLF13,
FMN1, LPCAT4, MEIS2, ENSG00000288808, LINC01852, ENSG00000175779, LOC105370777, ENSG00000259269, FSIP1, LOC105370941, SRP14, BMF, RAD51, RAD51-AS1, DNAJC17, ZFYVE19, EXD1, CHP1, OIP5-AS1, OIP5, NUSAP1, NDUFAF1, MAPKBP1, VPS39, ENSG00000261002,
CAPN3, ZNF106, HAUS2, LRRC57, ENSG00000285942, UBR1, CCNDBP1, AC068724.1, LOC124903478, MFAP1, WDR76, GOLM2, ENSG00000289277, SPG11, GATM, BLOC1S6, ENSG00000260170, LOC124900354, SLC27A2, GABPB1, ENSG00000244879, GABPB1-IT1, TRPM7, LOC128092252, AP4E1,
ENSG00000273674, ENSG00000259632, MAPK6, MAPK6-DT, AC090970.2, MYO5C, ATOSA, RSL24D1, RAB27A, AC018926.2, MIR628, CCNB2, RORA, AC009560.1, ENSG00000259481, TLN2, HERC1, PPIB, TRIP4, ENSG00000259635, SPG21, RNU5B-1, DENND4A, AC055855.1, SNAPC5,
MIR4512, SMAD3, ENSG00000259347, C15orf61, IQCH-AS1, CLN6, ENSG00000260007, FEM1B, ENSG00000260657, KIF23-AS1, AC048383.1, PKM, CELF6, ENSG00000273025, HEXA, HEXA-AS1, ENSG00000260729, ARIH1, ENSG00000261423, ADPGK, NEO1, CCDC33, AC090826.2, MPI, ENSG00000260483,
SNUPN, AC105020.1, TSPAN3, HMG20A, PEAK1, CTSH, RASGRF1-AS1, ENSG00000260674, BCL2A1, IL16, SNHG21, AC105339.6, WHAMM, BTBD1, MIR4515, MRPS11, MRPL46, MFGE8, FANCI, ANPEP, ENSG00000259273, IDH2, ENSG00000259685, SEMA4B, GDPGP1,
CIB1, ENSG00000284626, NGRN, ENSG00000275674, LINC01585, HDDC3, RCCD1, ENSG00000258384, PRC1, AC091544.2, FTLP20, ENSG00000289200, RGMA, ENSG00000288991, ENSG00000258476, ENSG00000287328, LYSMD4, SNRPA1, AC090164.2, LINC02348, TARS3, FAM234A, MRPL28, AL023881.1, PIGQ,
NHLRC4, GNG13, CEROX1, TELO2, HAGH, FAHD1, NTHL1, TSC2, MLST8, PGP, E4F1, RNPS1, ENSG00000260778, KCTD5, ENSG00000279901, SRRM2, SRRM2-AS1, FLYWCH1, PKMYT1, AC004233.3, HCFC1R1, THOC6, ZNF213, ZNF213-AS1, ENSG00000228146,
SLX4, LOC105371062, TFAP4, DNAAF8, ZNF500, ENSG00000285952, UBN1, CARHSP1, USP7, NUBP1, ENSG00000289073, CLEC16A, ENSG00000262703, SNN, ENSG00000262420, GSPT1, ERCC4, AC009152.3, ARL6IP1, ENSG00000260342, REXO5, ERI2, LDAF1, DNAH3, MIR3680-1,
UQCRC2, AC092119.2, PALB2, DCTN5, AC133552.5, ZKSCAN2, ZKSCAN2-DT, GSG1L, SGF29, AC020765.2, AC145285.6, SH2B1, AC133550.3, RABEP2, MIR3680-2, QPRT, SPN, ENSG00000238045, CDIPT, CDIPTOSP, AC120114.2, HIRIP3, INO80E, MAPK3, ZNF48,
ITGAL, ENSG00000278922, ZNF688, AC002310.2, ENSG00000288983, RNF40, CFAP119, ZNF629, SETD1A, AC135048.3, HSD3B7, ITGAM, AC074050.2, CLUHP3, ORC6, MYLK3, ENSG00000261725, NETO2, ENSG00000260281, ABCC12, N4BP1, ENSG00000289119, ZNF423, ADCY7, SNX20,
CYLD, CYLD-AS1, MIR3181, CHD9, LOC124903784, RBL2, ENSG00000288801, ENSG00000287909, RPGRIP1L, FTO, AMFR, MT1IP, MT1X, ENSG00000259827, HERPUD1, ARL2BP, CCL17, CFAP20, ENSG00000260927, AC009118.3, CNOT1, SLC38A7, RPS27AP16, ENSG00000260851, TK2,
CKLF, CKLF-CMTM1, CMTM2, AC018557.1, TRADD, NOL3, E2F4, PLEKHG4, RNU1-123P, ATP6V0D1, ATP6V0D1-DT, RIPOR1, AC027682.6, CARMIL2, NUTF2, CENPT, DPEP2, DUS2, DDX28, ENSG00000261864, PLA2G15, ENSG00000279693, UTP4, CHTF8, DERPC,
TERF2, AARS1, ST3GAL2, COG4, ZNF23, ZNF19, AP1G1, ATXN1L, IST1, DHODH, ZFHX3-AS1, LINC01572, AC099508.1, CFDP1, AC009163.7, NUDT7, ENSG00000260479, ENSG00000289733, SDR42E1, MPHOSPH6, ENSG00000261029, ENSG00000261471, ENSG00000270313, GSE1, COX4I1,
EMC8, IRF8, AC092723.5, ENSG00000289336, KLHDC4, SLC7A5, CDT1, GALNS, TRAPPC2L, ENSG00000261226, CBFA2T3, AC135782.2, ACSF3, RPL13, ENSG00000200084, DPEP1, MC1R, CENPBD1P, AFG3L1P, NXN, AC099684.3, SMG6, MNT, CLUH, AC005696.1,
RAP1GAP2, P2RX5, P2RX5-TAX1BP3, CAMKK1, P2RX1, ATP2A3, SPNS3, PFN1, CAMTA2, AC004771.3, ZNF232, ZNF232-AS1, RABEP1, PIMREG, TXNDC17, KIAA0753, LOC122526780, ALOX12P2, ENSG00000279812, PHF23, GABARAP, ENSG00000279641, FGF11, ENSG00000272884, SHBG,
WRAP53, TP53, ENSG00000288748, ENSG00000288929, CYB5D1, NAA38, CHD3, ALOXE3, TMEM107, ENSG00000266824, MIR4521, BORCS6, CTC1, PFAS, AC087501.1, USP43, AC118755.2, GAS7, SCO1, ADPRM, COX10, COX10-DT, AC005224.1, ENSG00000251537, AC005324.5,
NCOR1, TRPV2, AC093484.2, ENSG00000239203, LINC02090, AC104024.3, ENSG00000280198, MIEF2, AC007952.4, SNORD3D, ENSG00000263934, USP22, DHRS7B, ENSG00000274748, FTLP13, WSB1, MIR4522, ITM2BP1, TMEM97, PIGS, AC010761.2, AC024267.5, TP53I13, ABHD15, ENSG00000290082,
GOSR1, AC138207.9, RNF135, EVI2B, ENSG00000265118, RHOT1, LNCMB1, RHBDL3, PSMD11, MYO1D, MYO1D-DT, AC004223.4, ENSG00000266981, SLFN13, ENSG00000267321, PEX12, RASL10B, CCL5, ENSG00000271013, CCL4L2, CISD3, PIP4K2B, RPL23, ENSG00000266101, RPL19,
STAC2, FBXL20, AC005288.1, ORMDL3, LRRC3C, AC090844.2, WIPF2, LOC105371773, ENSG00000236473, EIF1, JUP, ACLY, CNP, MIR548AT, AC107993.1, COASY, HMGB3P27, ATP5MGP7, PLEKHH3, NBR1, ENSG00000267002, HDAC5, GPATCH8, CCDC43, ENSG00000279879,
GJC1, NMT1, DCAKD, MAP3K14, AC068234.3, KPNB1, KPNB1-DT, TBX21, OSBPL7, LRRC46, MRPL10, ENSG00000289599, NFE2L1, NFE2L1-DT, HOXB7, CALCOCO2, PHB1, FAM117A, KAT7, MRPL27, EME1, NOG, SCPEP1, AKAP1, AKAP1-DT,
MSI2, AC015813.1, MKS1, LPO, LOC105371841, TSPOAP1, MIR4736, TSPOAP1-AS1, ENSG00000290039, SMG8, ENSG00000278863, CLTC, AC091271.1, VMP1, PTRH2, RNU6-450P, TUBD1, RPS6KB1, HEATR6, ENSG00000267416, PPM1D, MED13, ENSG00000289293, AC080038.2, CYB561,
DCAF7, ENSG00000288894, LIMD2, ENSG00000279369, ENSG00000285947, ICAM2, ERN1, ENSG00000289957, DDX5, NOL11, BPTF, AMZ2, AC005332.1, SLC16A6, ARSG, PRKAR1A, ABCA9, MAP2K6, KCNJ16, ENSG00000227036, AC064805.1, MRPL58, JPT1, NUP85, MRPS7,
GGA3, SLC25A19, GRB2, ENSG00000265342, TMEM94, SAP30BP-AS1, UNC13D, ACOX1, TEN1, TEN1-CDK3, SPHK1, SNHG16, AC015802.4, ST6GALNAC2, AC015802.7, MXRA7, MGAT5B, AC016168.1, LOC105371899, ENSG00000280122, SNHG20, SCARNA16, MIR6516, TNRC6C, TMC8,
TK1, AFMID, BIRC5, CYTH1, TIMP2, CANT1, NPTX1, ENSG00000290024, FAAP100, MCRIP1, P4HB, AC145207.7, LRRC45, CENPX, DCXR, DCXR-DT, AC132938.2, CYBC1, AC132938.6, ENSG00000262147, WDR45B, ENSG00000279613, MIR4525, THOC1, ENSG00000263884,
TYMS, ENSG00000176912, AP001178.1, MYL12B, RPL21P127, NDUFV2, ENSG00000265257, ANKRD12, NDUFV2-AS1, VAPA, AC006238.1, LINC01254, HMGB3P28, MIMS1, MIR320C1, GATA6, GATA6-AS1, ENSG00000289624, NPC1, SS18, PSMA8, KCTD1, AC017100.1, AC009831.1, RNF125,
ENSG00000263917, ENSG00000263450, ENSG00000267642, MAPRE2, ZNF24, ENSG00000267583, RMP24, ENSG00000278986, TPGS2, KIAA1328, SLC14A2, SIGLEC15, ENSG00000267764, AC044840.1, DYM, C18orf32, AC100778.3, MIR1539, CXXC1, ENSG00000267713, HNRNPA3P16, C18orf54, STARD6, AC022031.1, ATP8B1-AS1,
AC105105.1, MALT1, MALT1-AS1, LOC124900406, ZNF532, SEC11C, PMAIP1, RNU4-17P, MC4R, ENSG00000267487, ZCCHC2, AC064801.1, RN7SL705P, PHLPP1, KDSR, KDSR-DT, VPS4B, CD226, TIMM21, FBXO15, CNDP2, TSHZ1, PTGR3, ENSG00000276397, ENSG00000266844,
CTDP1, CTDP1-DT, AC068473.5, TXNL4A, ADNP2, AC139100.2, KISS1R, MIDN, DAZAP1, CSNK1G2, IZUMO4, MOB3A, PEAK3, TIMM13, GADD45B, ZNF57, AC119403.1, TLE5, AC005262.2, GNA15-DT, MRPL54, AC005594.1, MIR4747, SAFB2, SAFB,
DUS3L, RFX2-AS1, TRIP10, GPR108, MIR6791, VAV1, MCOLN1, STXBP2, AC008763.1, MCEMP1, TRAPPC5, FCER2, TIMM44, AC010336.8, HNRNPM, ENSG00000279827, DNMT1, ICAM3, PDE4A, DNM2, MIR638, MIR199A1, YIPF2, TIMM29, RAB3D,
TMEM205, CCDC159, ZNF441, ZNF439, ZNF763, ENSG00000257355, ZNF878, ZNF20, RPL28P5, ZNF709, ENSG00000269755, AC010422.2, GNG14, NACC1, IER2, AC011446.3, IL27RA, AC022098.2, MIR1199, AC011509.3, ADGRE5, DNAJB1, TECR, ADGRE2, RASAL3,
ENSG00000290595, RAB8A, HSH2D, ENSG00000280332, ENSG00000290070, EPS15L1, C19orf44, CALR3, CHERP, AC008764.6, F2RL3, MYO9B, HAUS8, NR2F6, ANKLE1, MRPL34, ANO8, GTPBP3, PGLS, PGLS-DT, NIBAN3, COLGALT1, FCHO1, JAK3, RPL18A,
CCDC124, AC005759.1, LSM4, FKBP8, CRTC1, SUGP1, MAU2, TSSK6, NDUFA13, ENSG00000258674, ZNF101, ZNF506, ENSG00000267581, LINC01233, ZNF681, BNIP3P39, NUDT19, ENSG00000267475, AC008738.1, ENSG00000289378, CEBPG, FXYD5, ENSG00000289845, U62631.1, ENSG00000288731,
ENSG00000289246, IGFLR1, LIN37, PROSER3, ZNF146, ZNF565, AC092295.1, ZNF260, ZNF567, ENSG00000225975, ZNF790, ZNF420, AC010632.1, ZNF527, ZNF573, ENSG00000267422, SPINT2, CATSPERG, MAP4K1, EIF3K, ENSG00000267375, HNRNPL, SARS2, MRPS12, FBXO17,
ENSG00000288919, ZFP36, MIR4530, RPS16, DYRK1B, ENSG00000291312, AKT2, SNRPA, ACTMAP, DMAC2, PCAT19, AC243960.3, ENSG00000289298, AC243960.1, CD79A, CIC, ENSG00000213904, ZNF428, ZNF283, ZNF221, ZNF230, ZNF230-DT, ZNF225-AS1, ZNF225, ZNF233,
ZNF235, ZNF112, PPP1R37, ENSG00000267348, POLR1G, OPA3, QPCTL, SNRPD2, FBXO46, MYPOP, ENSG00000279161, TMEM160, ZC3H4, NOP53, CARD8, CARD8-AS1, ODAD1, TMEM143, RASIP1, IZUMO1, NUCB1, NUCB1-AS1, FTL, PPFIA3, C19orf73,
AC011450.1, SNORD35B, MIR150, PRRG2, NOSIP, RRAS, AP2A1, KCNC3, MYBPC2, GARIN5A, EMC10, ENSG00000268518, CLEC11A, C19orf48P, AC063977.6, NKG7, SIGLEC12, ZNF841, PPP2R1A, ZNF880, ZNF528, ZNF528-AS1, ZNF600, PRPF31, TFPT,
PPP6R1, RPL28, NAT14, ZNF579, ZNF865, ZNF580, ZNF581, ZNF787, ENSG00000279959, ZNF444, ZSCAN5A, ZSCAN5A-AS1, ZNF583, ZNF460, ZNF460-AS1, ZNF304, AC005261.2, ZNF749, ZNF154, ENSG00000268750, ZNF587B, ZNF418, ZNF256, ZSCAN22, LOC105372480
